Gene list: ATC Code A07D
Species: Homo sapiens
Database: Enrichr library MAGMA Drugs and Diseases
Set type: genes mapped to variants associated with a trait
Resource: https://github.com/nybell/drugsets/tree/main/DATA/GENESETS

Genes (14):
ABCB1, AR, CACNA1A, CALM1, CYP2D6, CYP3A4, MTOR, OPRD1, OPRK1, OPRM1, POMC, TEK, TP53, TSHR
